PC(18:4(6Z,9Z,12Z,15Z)/18:3(9Z,12Z,15Z))
Homo sapiens, Harmonizome dataset HMDB Metabolites of Enzymes

Link: http://www.hmdb.ca/metabolites/HMDB08239
Set type: metabolite
Association: protein-metabolite associations by manual literature curation
Measurement: association by literature curation

Genes (77):
SGMS1 CEPT1 PLSCR2 PITPNB ATP8B2 PLA2G4B ATP8A2 PLA2G6 ATP11C BDH1 ATP8B3 PLA2G4A PLA2G12B ATP8B4 PITPNM1 ATP8B1 PLA2G2E PEBP4 APOA5 PLD4 PLA2G2A PLSCR5 PLCD3 PLA2G5 LPCAT3
PLA2G2C LPCAT2 PEMT PCYT1B PLB1 MOGAT2 PCYT1A PLA2G10 ARFGAP1 ATP9A ABCB4 PLA2G12A LCAT PLA2G3 LYPLA2 ATP11B PLA2G2F PLSCR3 PLD6 SCGB1A1 LPCAT1 PITPNM2 ATP10A CLC ATP8A1
PNPLA6 PLSCR4 PLD2 SGMS2 LRAT PLA2G4F PEBP1 PLD3 PLSCR1 PLA2G2D PITPNA ATP11A PLTP PLA2G1B PLA2G4D PCTP PITPNM3 PTDSS1 PLA2G15 LYPLA1 PLA2G4E ATP10D PLA2G4C CHKA ATP10B
PLD1 CHPT1
